# vitreous body

Organism: Mus musculus
Source: Alliance of Genome Resources curated wild-type expression
Aspect: anatomical structure

Genes expressed here (3):
- Lamc1 (laminin, gamma 1): (TS28, immunohistochemistry) PMID:22222602
- Lamc2 (laminin, gamma 2): (TS28, immunohistochemistry) PMID:22222602
- Lamc3 (laminin gamma 3): (TS28, immunohistochemistry) PMID:22222602

Identifier: EMAPA:37027
Parent terms: part of hyaloid cavity
